HEXIM1
Homo sapiens, Harmonizome dataset Pathway Commons Protein-Protein Interactions

hexamethylene bis-acetamide inducible 1. Expression of this gene is induced by hexamethylene-bis-acetamide in vascular smooth muscle cells. This gene has no introns. [provided by RefSeq, Jul 2008] (NCBI Entrez Gene Database, 10614)

Link: http://www.ncbi.nlm.nih.gov/gene/10614
Set type: interacting protein
Association: protein-protein associations from low-throughput or high-throughput protein-protein interaction data
Measurement: association by data aggregation

Genes (674):
A1CF, ABCF1, ABT1, ACLY, ACOT9, ADD1, ADD3, AFF1, AFF3, AFF4, AHNAK, AIMP1, AIMP2, AIP, AKAP1, AKAP8, ALYREF, ANXA2, AP1M1, AP2A1, APEX1, API5, ARRB1, ASCC3, ASF1A,
ASPH, ATAD3A, ATIC, ATP5F1A, ATP5F1C, ATP5F1D, ATP5PD, ATP5PO, AUH, BCAS2, BCLAF1, BMS1, BRD4, BUD23, BYSL, C19orf53, C1QBP, CAPRIN1, CAVIN1, CAVIN3, CCAR1, CCDC124, CCDC59, CCDC86, CCNT1,
CCNT2, CCT2, CCT3, CCT4, CCT5, CCT6A, CCT7, CDC37, CDC42, CDC5L, CDK12, CDK15, CDK9, CELF1, CENPV, CHCHD1, CHD3, CIRBP, CKAP4, CKAP5, CLPB, CMAS, CNBP, CNP, COBLL1,
COPS7B, CPSF1, CPSF2, CPSF6, CPSF7, CPT1A, CSDE1, CSNK2B, CSTF2, CSTF3, CTCF, CTNND1, CWF19L1, DAP3, DARS1, DAZAP1, DBR1, DDOST, DDRGK1, DDX1, DDX17, DDX18, DDX21, DDX27, DDX28,
DDX39B, DDX3X, DDX3Y, DDX42, DDX46, DDX47, DDX5, DDX50, DDX54, DDX55, DDX56, DDX6, DECR1, DHCR24, DHRS2, DHX15, DHX16, DHX38, DHX9, DIS3, DKC1, DNAH1, DNAJC13, DNAJC9, DPY30,
DRG1, DTYMK, DUS3L, DYNC1H1, EEF1E1, EFTUD2, EGFR, EGLN3, EHHADH, EIF2AK2, EIF2S1, EIF2S2, EIF2S3, EIF3A, EIF3B, EIF3C, EIF3D, EIF3E, EIF3F, EIF3G, EIF3H, EIF3I, EIF3K, EIF3L, EIF3M,
EIF4A1, EIF4B, EIF4E, EIF4G1, EIF4H, EIF5B, ELAVL1, EMG1, EML4, EPB41L1, EPB41L2, EPRS1, ERI1, ESF1, ESR1, ESRP2, ESYT1, ESYT2, EWSR1, EXOSC4, EXOSC5, EXOSC6, FAM120A, FAR1, FARP1,
FASTKD2, FBL, FEN1, FGFBP1, FGFR4, FHL2, FHOD1, FIP1L1, FKBP5, FMR1, FN1, FUBP1, FUBP3, FUS, FXR1, G3BP1, G3BP2, GAR1, GEMIN5, GNL2, GNL3, GPATCH4, GPKOW, GRB7, GRSF1,
GRWD1, GTF2B, GTF2E1, GTF2E2, GTF2I, GTF3C1, GTF3C2, GTF3C4, GTF3C5, GTPBP1, GTPBP10, GUF1, H1-0, H1-10, H1-2, H1-3, H1-4, H1-5, H3-3A, H4C6, HACD3, HADHA, HADHB, HARS1, HARS2,
HDAC1, HDLBP, HEXIM2, HIF1A, HKDC1, HMGB1, HMGB2, HMGB3, HNF4A, HNRNPA0, HNRNPA1, HNRNPA2B1, HNRNPA3, HNRNPAB, HNRNPC, HNRNPD, HNRNPDL, HNRNPF, HNRNPH1, HNRNPH2, HNRNPH3, HNRNPK, HNRNPL, HNRNPLL, HNRNPM,
HNRNPR, HNRNPU, HNRNPUL2, HP1BP3, HPSE, HS2ST1, HSD17B4, HSDL2, HSP90AA1, HSP90AB1, HSPA1B, HSPA8, HSPA9, HSPD1, IARS1, IGF2BP1, IGF2BP2, IGF2BP3, IK, ILF2, ILF3, IMP3, IMPDH2, IQGAP1, KARS1,
KCTD12, KHDRBS1, KHSRP, KPNA2, KPNB1, LAD1, LAMA5, LARP1, LARP4, LARP7, LARS1, LDHA, LIG3, LIN28B, LIN7C, LONP1, LRPPRC, LRRC47, LRRC59, LSG1, LSM1, LSM14A, LSM14B, LSM2, LSM3,
LSM6, LSM7, LUC7L, LUC7L2, LUC7L3, LYAR, LYZ, MAGT1, MAP4, MAP4K4, MARCKS, MARCKSL1, MARK2, MARS1, MATR3, MCM3, MCM5, MDM2, ME2, MEPCE, METTL1, METTL16, MGME1, MICU1, MICU2,
MLLT1, MLLT3, MOGS, MORF4L2, MPG, MPHOSPH10, MRM1, MRPL11, MRPL12, MRPL15, MRPL18, MRPL22, MRPL40, MRPL41, MRPL48, MRPS12, MRPS14, MRPS15, MRPS17, MRPS18B, MRPS2, MRPS23, MRPS26, MRPS27, MRPS28,
MRPS31, MRPS7, MRPS9, MSH2, MSH6, MTDH, MTREX, MYBBP1A, NAA38, NAP1L1, NARS1, NARS2, NAT10, NCAPD3, NELFA, NELFB, NELFCD, NFATC2IP, NIPSNAP1, NME1, NME2, NMT1, NOA1, NOB1, NOC2L,
NOC3L, NOC4L, NOLC1, NOM1, NONO, NOP14, NOP16, NOP53, NOP56, NOP9, NPLOC4, NRF1, NSUN2, NSUN4, NUCLEOLIN, NUDT21, NXF1, P4HB, PABPC1, PABPN1, PARP1, PBXIP1, PCBP1, PCBP2, PDF,
PECR, PEG10, PEG3, PES1, PGD, PIP4K2A, PKP3, PLCD3, PLK1, PLOD1, PLRG1, PNO1, PNPLA6, POLA2, POLD1, POLDIP3, POLR1A, POLR1C, POLR1G, POLR2A, POLR2B, POLR2C, POLR2E, POLR2H, POLR2I,
POLR3A, POLR3C, POLR3D, POLRMT, POP1, POP4, POP5, PPP1CA, PPP1R10, PRKCI, PRKDC, PRMT1, PRP4K, PRPF19, PRPF3, PRPF31, PRPF4, PRPF6, PRPF8, PRRC2A, PSPC1, PTBP1, PTCD3, PUF60, PUM3,
PUS1, PUS7, QARS, RAMAC, RARS1, RBM10, RBM12, RBM14, RBM15, RBM19, RBM26, RBM27, RBM3, RBM39, RBM42, RBMX, RCC1, RECQL, RELA, RFC1, RFC4, RNMT, RPL10, RPL15, RPL17,
RPL18, RPL19, RPL21, RPL22, RPL23, RPL23A, RPL24, RPL26, RPL26L1, RPL27, RPL27A, RPL3, RPL31, RPL32, RPL35, RPL36, RPL36A, RPL38, RPL4, RPL5, RPL6, RPL7A, RPL8, RPLP2, RPN1,
RPP30, RPP38, RPS10, RPS11, RPS12, RPS13, RPS14, RPS15, RPS15A, RPS17, RPS18, RPS2, RPS23, RPS24, RPS25, RPS26, RPS27, RPS28, RPS29, RPS3, RPS3A, RPS4X, RPS4Y1, RPS4Y2, RPS6,
RPS7, RPS8, RPS9, RPSA, RPUSD2, RRP12, RSL1D1, RTCA, RTCB, RTRAF, RUVBL1, RXRB, S100A10, SART1, SCAF4, SDAD1, SERBP1, SF3A1, SF3A3, SF3B1, SF3B2, SF3B3, SF3B4, SF3B5, SFPQ,
SGPL1, SLC1A3, SLC25A3, SLC27A2, SLC3A2, SLIRP, SLTM, SMARCC1, SMU1, SMURF2, SND1, SNRNP200, SNRNP70, SNRPA, SNRPA1, SNRPB2, SNRPC, SNRPD1, SNRPD2, SNRPD3, SNRPE, SOX15, SPATS2L, SREK1, SRP14,
SRP9, SRPRA, SRPRB, SRRT, SRSF1, SRSF11, SRSF2, SRSF3, SRSF4, SRSF5, SRSF6, SRSF7, SRSF9, SSB, SSBP1, SSR4, STAU1, STRAP, STRBP, SUB1, SUPT5H, SUPV3L1, SYNCRIP, SYNE1, TAF1,
TAF15, TARDBP, TARS2, TBL2, TBP, TCEA1, TCP1, TERF1, TERF2, TFAM, TFB2M, TFPI, THRAP3, THUMPD1, TIA1, TIAL1, TJP1, TJP2, TMEM214, TOP1, TOX4, TP53, TRA2B, TRAP1, TRIM25,
TRIM28, TRIM29, TRIM56, TRMT112, TRMT2A, TRMT6, TRMT61A, TSEN15, TSEN2, TSEN34, TSEN54, TSLIG2, TSLIG3A, TSLIG3B, TSLIG3C, TSN, TSR1, TUBA1C, TUBB, TUFM, U2AF1, U2AF2, U2SURP, UBA52, UBAP2L,
UBC, UFL1, UHRF1, USP10, USP39, USP7, UTP14A, UTP23, UTP3, VARS2, XRCC5, XRCC6, XRN2, YBX1, YBX3, YTHDF2, ZC3H15, ZC3H4, ZC3HAV1, ZCCHC3, ZFP91, ZNF326, ZNF787, ZRANB2
